# PMC6308911-mmc1.xlsx-ENCODE IR IGH NGH-Unnamed 30 INSR

Organism: Homo sapiens
Source: Enrichr library Rummagene kinases
Set type: gene sets mined from supplementary tables of open-access papers
Resource: https://rummagene.com/

Genes (53):
CYP7B1, TGFBR1, SAA2, IL6, IL17RE, MYH2, RARRES2, SAA1, GPRC5C, IGSF10, CRYAB, EEF1A2, SERPINB9, F3, SDK1, AVPR1A, TPM2, IGF1, LARP6, SPOCD1, FRAS1, DAB1, PDE3A, DUSP2, SFRP2,
BCL2L1, SMPDL3A, TMEM119, SLC16A12, COL7A1, CRISPLD2, PLXDC2, EZR, ELMO1, DNASE1L1, SLCO4C1, GABRA5, FZD3, TBC1D1, TLR3, ANO4, ITGA3, RAMP1, HOPX, MTUS1, KCNAB1, ADAM33, KIT, KAZALD1, RBMS3,
OLFM2, AR, LEP

Study: PMC6308911
